# negative regulation of primary amine oxidase activity (GO:1902283)

Organism: Mus musculus
Source: miEAA, GO Annotations indirect mature

microRNAs (6):
mmu-miR-3087-3p, mmu-miR-135a-5p, mmu-miR-378a-3p, mmu-miR-3470b, mmu-miR-3473b, mmu-miR-135b-5p
